Organism: Homo sapiens
Source: ChEA3 tissue library, liver
Content: genes co-expressed with the factor in samples of this tissue

Co-expressed genes (300):
JUNB, JUN, IER2, CSRNP1, CEBPB, ZFP36, FOSB, CEBPD, IER5, PPP1R15A, GADD45B, NFKBIA, NR4A1, GRK2, CCDC88B, ELL, DNAJB1, ZC3H12A, PLK3, TAMALIN, TAGAP, PLEKHO2, SOCS3, SSBP4, KLF6,
NR4A2, CORO7, TNFAIP3, ARHGAP45, WAS, CCL3L3, UBALD1, DUSP2, CD83, BTG2, PSTPIP1, HSPA1B, ARHGEF1, OTUD1, FGR, GMIP, FGD3, NFKBIZ, GPR15, TMEM259, GPR132, HSPA7, MOB3A, MIDN, ARHGAP4,
SIPA1, TNF, SH2D3C, DUSP1, ITGAX, SPI1, HSPA6, CYTH4, ACAP1, OSM, FMNL1, KLF2, CARMIL2, ARID5A, LINGO3, IRS2, ICAM3, PARVG, FBXL14, ABHD17A, PIK3CD, SH2B2, LSP1, MYO1F, EGR1,
C5AR1, TLNRD1, TCIRG1, MEF2B, PNRC1, PIK3R5, RP11-192H23.4, NCF1B, LLNLF-173C4.2, MMP25, IRF8, RGS2, SLC38A9, CSNK1G2, SPATA2L, APOBR, RNF166, TMC8, GRK6, RIN3, YPEL3, LCP2, RALGDS, PRRT4, CTSG,
SLC11A1, EGR4, CCL3, RGS19, LMTK1, TRPM2, MMP9, NCF1, H1-10, RASAL3, CA1, AZU1, ELANE, MLNR, HK3, DEFA1B, PRTN3, TPGS1, ZFP36L2, PER1, PIM3, CEBPE, LTF, KLF16, NLRP3,
SOCS1, SF3A2, TNFRSF1B, OSCAR, RETN, FBRSL1, CCL4L2, ITGAM, PRAM1, IGHV3-72, CARD17P, ADAM8, DGKZ, DEF6, ARHGAP9, RGS1, DEFA3, PGLYRP1, IGHV3-54, DEFA1, CFAP144P2, ID2, FOS, MPO, OR2B11,
TP53I13, MAFF, THBD, MAP1S, IGHJ3P, IL1B, MATK, SPSB3, IGHA2, SLA, GFI1, CLASRP, ADGRG3, MMP8, SPRY2, P2RY11, MTCYBP22, FAM89B, CH17-60O17.7, LRCH4, LOC440461, IGHG2, AC010184.1, TNK2, NCF1C,
RP11-1166P10.8, FRAT1, GPR84, CD69, DEFA4, CEACAM4, RP11-229P13.27, PRR14, RHOB, DOK3, ADRB2, XCL1, MMP19, PIM2, CD3E, PTGER4, EIF4A3P1, TYROBP, FTH1P22, ADGRE5, C15orf40, DEDD2, UBALD2, TYK2, MAP3K8,
ZBTB17, ALOX5AP, F8A2, ARRB2, LRFN1, NTNG2, SAP25, LILRB3, FBXW4P1, FUT7, PLCB2, AOAH, INAFM1, BTBD6P1, CCL3L1, RASSF1, JAK3, TRBJ1-3, RAB11B, ATF3, LILRB2, IGHJ2P, KLF4, AGTRAP, CTBP1,
ZDHHC18, IL1R2, IGHV3-7, RFX1, TOMM20P2, RELT, CD7, SEMA4A, IGHV3-25, TRBJ1-2, IFNG, CITED4, CYBA, TRBVA, SLC4A10, CDC34, XCL2, RP11-452K12.6, STK10, PITPNC1, GPR171, THEMIS2, TICAM1, BPI, TRAJ44,
MYADM, IRF1, TRIR, RNF122, RP11-12A2.1, TRAJ49, METRNL, CTC-550B14.10, CTD-2320J21.1, KLRB1, LAT2, IFNL1, IFFO1, TMEM238, GZMK, MXD1, IGHV1-45, IGHV3-71, B3GNT8, S1PR4, NPEPL1, ZNF296, SIGLEC7, SRSF7, SASH3,
NFKBIE, RPL29P29, RAB44, KRT73, HBD, RP4-738P11.4, ZSCAN18, MMP23B, BCL3, TRBJ1-4, SBNO2, IGHV1OR15-1, RP11-294C11.4, BICD1P1, TRBJ1-1, ARC, FRAT2, AP5B1, LIMD2, TNFSF12, EOMES, OGFR, RP11-1094M14.7, ATP2A3, CD160

Transcription factor: JUND (JunD proto-oncogene, AP-1 transcription factor subunit)
